Organism: Homo sapiens
Source: GeneSigDB
Tissue: Lymphoma
Study organism: Human
Platform: Custom cDNA Array
Source paper: PMID 15656903, Table11

Genes (23):
- SERPINB2 (serpin family B member 2)
- NDUFB7 (NADH:ubiquinone oxidoreductase subunit B7)
- POR (cytochrome p450 oxidoreductase)
- IGFBP2 (insulin like growth factor binding protein 2)
- GNAS (GNAS complex locus)
- BCL2L1 (BCL2 like 1)
- MCM3 (minichromosome maintenance complex component 3)
- SUPT6H (SPT6 homolog, histone chaperone and transcription elongation factor)
- ATP4A (ATPase H+/K+ transporting subunit alpha)
- GNG13 (G protein subunit gamma 13)
- GGT1 (gamma-glutamyltransferase 1)
- THRSP (thyroid hormone responsive)
- DNM1L (dynamin 1L)
- CD63 (CD63 molecule)
- FKBP1A (FKBP prolyl isomerase 1A)
- CELSR3 (cadherin EGF LAG seven-pass G-type receptor 3)
- PSMB3 (proteasome 20S subunit beta 3)
- XRCC5 (X-ray repair cross complementing 5)
- UQCR11 (ubiquinol-cytochrome c reductase, complex III subunit XI)
- CYP2A6 (cytochrome P450 family 2 subfamily A member 6)
- VHL (von Hippel-Lindau tumor suppressor)
- ID3 (inhibitor of DNA binding 3)
- GTF2I (general transcription factor IIi)

Signature: Lymphoma_Melendez05_30genes
Table 1. Genes highly gained and overexpressed in huT78 cell line. Relation of 30 genes presenting genomic values ? 1.7 [log2(G) ? 0 8] and expression values ? 2 [log2(E) ? 1]; it represents gains above 4-fold and overexpression above 2-fold. In bold  genes located in amplicons. G  Genomic values; E  Expression values.
